# Vasculature-b Cell

Organism: Homo sapiens
Source: Enrichr library Tabula Sapiens
Set type: marker genes of a cell type
Resource: https://tabula-sapiens-portal.ds.czbiohub.org/

Genes (100):
HLA-DRA, NACA, RPS11, RPLP2, RPL27A, EEF1A1, RPL15, RPS3, TMSB10, RPS24, RPL41, RPS29, RPS14, RPL31, MT-CO2, FOS, TXNIP, CXCR4, RPL34, RPSA, JUN, B2M, MT-ATP6, MT-CO1, RPL3,
RPS23, FAU, RPS3A, PTMA, TMSB4X, RPL28, RPL18A, RPL29, HLA-B, RPL12, RPS7, RPS28, RPS4X, RPL37A, RPL14, MT-ND1, FTH1, RPS15, RPS9, RPL5, RPL39, RPL11, RPS6, RPL9, RPL13A,
UBA52, MT-CO3, RPS18, TPT1, MT-CYB, CD74, RPS20, NFKBIA, RPL27, RPS8, RPL32, RPL30, RPL6, RPL23A, RPL10A, H3-3B, RPS19, RPL7A, RPS15A, RPL19, MT-ND4, RPL36, EIF1, RPS16, RPS21,
RPS25, RPS13, RPL35A, RPLP1, JUND, HSP90AA1, RPL26, BTG1, RPL35, RPS5, RPL18, MT-ND2, RPS27, EEF1B2, MT-ND3, RPL38, RPS27A, MT-ND5, RPL21, FTL, RPS2, RPS26, RPL8, HLA-A, RPL37
